CYP21A2 (Homo sapiens): relations recorded in MSigDB transcription factor motif sets

CYP21A2 has its expression controlled by ESR1; ESRRA.